# leukotriene transport

Organism: Bos taurus
Source: Gene Ontology annotations
Aspect: biological process
Evidence codes: IEA electronic annotation; ISS sequence or structural similarity

The directed movement of leukotrienes into, out of or within a cell, or between cells, by means of some agent such as a transporter or pore. Leukotrienes are linear C20 endogenous metabolites of arachidonic acid (icosa-5,8,11,14-tetraenoic acid) containing a terminal carboxy function and four or more double bonds (three or more of which are conjugated) as well as other functional groups.

Genes annotated directly (1):
- ABCC1 (ATP binding cassette subfamily C member 1): involved in, ISS

Genes annotated directly: involved in, IEA (5):
- ABCC10 (ATP binding cassette subfamily C member 10)
- ABCC11 (ATP binding cassette subfamily C member 11)
- ABCC6 (ATP binding cassette subfamily C member 6)
- ABCC3 (ATP binding cassette subfamily C member 3)
- ABCC2 (ATP binding cassette subfamily C member 2)

Identifier: GO:0071716
Parent terms: is a icosanoid transport
